Organism: Mus musculus
Source: miEAA, GO Annotations indirect mature

microRNAs (2):
mmu-miR-345-3p, mmu-let-7b-5p

microRNA set: serine phosphorylation of STAT protein (GO:0042501)
